systolic
Homo sapiens, Harmonizome dataset GeneRIF Biological Term Annotations

Set type: biological term
Association: gene-biological term associations from literature-supported statements describing functions of genes
Measurement: association by literature curation

Genes (122):
ABCC9, ACE, ACE2, ACY1, ADD1, ADIPOQ, ADM, ADRA2A, ADRB1, ADRB2, AGT, AGTR1, AGTR2, AKAP13, ALAD, ANGPT2, ANXA5, APLN, APOE, ATP5PF, AVP, BMP4, BMPR1B, C3, CCL2,
CD36, CDK5RAP3, CHRNG, COMT, CORIN, CRP, CST3, CXCL12, CYBA, CYP11B2, CYP17A1, CYP2J2, CYP3A5, CYP4A11, DMD, DRD4, EDN1, ERBB2, FBLN2, FGF23, FTO, GCG, GH1, GHR, GIPR,
GNB3, GRK2, GRK3, GSTM1, HLA-DRB1, IGF2, IL10, IL10RA, IL18, IL1B, IL6, INSR, KCNJ1, KCNJ8, KCNMA1, KCNMB1, KDM1A, KL, LCN2, LEP, LEPR, LMNA, LOX, MB, MC3R,
MDK, MIR150, MIR208B, MMP2, MMP3, MMP9, MYBPC2, MYBPC3, MYF5, MYH7, MYL2, NEWENTRY, NOS3, NPPA, NPPB, NPPC, NR3C2, PITX2, PLTP, POMC, POMT2, PPARG, PRKG1, PTH, RBP4,
RNLS, SCNN1B, SCNN1G, SELE, SHBG, SLC4A1, SLC4A5, SOCS1, SPP1, TGFB1, THPO, THRA, TNF, TNFRSF11B, TNNC1, TNNT2, TRPC3, UCN, UCN2, UCP3, UTS2, VEGFA
